# increased muscle lipid content

Organism: Homo sapiens
Source: Harmonizome dataset HPO Gene-Disease Associations
Set type: phenotype
Association: gene-phenotype associations by mapping disease genes to disease phenotypes
Measurement: association by data aggregation

An abnormal accumulation of lipids in skeletal muscle. (Human Phenotype Ontology, HP_0009058)

Genes (15):
- AFG3L2 (AFG3 like matrix AAA peptidase subunit 2)
- PET100 (PET100 cytochrome c oxidase chaperone)
- COA5 (cytochrome c oxidase assembly factor 5)
- FASTKD2 (FASTK mitochondrial RNA regulator 2)
- TACO1 (translational activator of cytochrome c oxidase I)
- SDHAF1 (succinate dehydrogenase complex assembly factor 1)
- COX6B1 (cytochrome c oxidase subunit 6B1)
- PNPLA2 (patatin like domain 2, triacylglycerol lipase)
- CPT2 (carnitine palmitoyltransferase 2)
- SDHA (succinate dehydrogenase complex flavoprotein subunit A)
- COX14 (cytochrome c oxidase assembly factor COX14)
- COX20 (cytochrome c oxidase assembly factor COX20)
- COQ8A (coenzyme Q8A)
- ISCU (iron-sulfur cluster assembly enzyme)
- COX10 (cytochrome c oxidase assembly factor heme A:farnesyltransferase COX10)

Link: http://compbio.charite.de/hpoweb/showterm?id=HP:0009058
